non-syndromic X-linked intellectual disability 50
Xenopus laevis, Alliance of Genome Resources disease annotations

A non-syndromic X-linked intellectual disability characterized by moderate intellectual disability that has material basis in mutation in a region on chromosome Xp11.3-p11.21.

Identifier: DOID:0112029
Synonyms: INTELLECTUAL DISABILITY, X-LINKED 50; MRX50; XLID50; X-linked intellectual developmental disorder 50; X-linked mental retardation 50
Parent terms: is a non-syndromic X-linked intellectual disability
Evidence codes: IEA electronic annotation

Associated genes (2):
- syn1.L (synapsin I L homeolog): implicated via orthology, IEA based on SYN1 (Hsa)
- syn1.S (synapsin I S homeolog): implicated via orthology, IEA based on SYN1 (Hsa)
